# NK T cell activation

Organism: Canis lupus familiaris
Source: Gene Ontology annotations
Aspect: biological process
Evidence codes: IBA biological aspect of ancestor; IEA electronic annotation

The change in morphology and behavior of a mature or immature natural killer T cell resulting from exposure to a mitogen, cytokine, chemokine, cellular ligand, or an antigen for which it is specific.

Genes annotated directly (4):
- LCK (LCK proto-oncogene, Src family tyrosine kinase): involved in, IEA
- CLEC2B (C-type lectin domain family 2 member B): involved in, IBA
- BAG6 (BAG cochaperone 6): involved in, IEA
- NCR3 (natural cytotoxicity triggering receptor 3): involved in, IEA

Identifier: GO:0051132
Synonyms: natural killer T cell activation; natural T cell activation; NK T lymphocyte activation; NK T-cell activation; NK T-lymphocyte activation; NKT cell activation
Parent terms: is a alpha-beta T cell activation
